Organism: Caenorhabditis elegans
Source: Alliance of Genome Resources curated wild-type expression

Genes expressed here (3):
- egl-18 (Putative transcription factor egl-18): (Nematoda Life Stage, in situ reporter) PMID:11532911
- elt-6 (Transcription factor elt-6): (Nematoda Life Stage, in situ reporter) PMID:11532911
- hlh-2 (Helix-loop-helix protein hlh-2): (Nematoda Life Stage, immunohistochemistry) PMID:9187144

Structure: ABalaaaal
embryonic cell
Identifier: WBbt:0006725
Parent terms: is a embryonic cell
